# histone H2A acetyltransferase activity

Organism: Mus musculus
Source: Gene Ontology annotations
Aspect: molecular function
Evidence codes: IBA biological aspect of ancestor; IEA electronic annotation; ISO sequence orthology; ISS sequence or structural similarity

Catalysis of the reaction: acetyl-CoA + histone H2A L-lysine = CoA + histone H2A N6-acetyl-L-lysine.

Genes annotated directly (3):
- Ing3 (inhibitor of growth family, member 3): contributes to, IEA; ISO
- Kat5 (K(lysine) acetyltransferase 5): enables, ISS; IEA; ISO
- Naa40 (N(alpha)-acetyltransferase 40, NatD catalytic subunit): enables, IEA; ISS; IBA; ISO

Identifier: GO:0043998
Synonyms: H2A histone acetylase activity; H2A histone acetyltransferase activity; H2A histone lysine N-acetyltransferase activity
Parent terms: is a histone acetyltransferase activity
Child terms with annotated genes: histone H2AK5 acetyltransferase activity (1)
